LMNA (lamin A/C) (part 1 of 3)
Homo sapiens, TFLink, small- and large-scale evidence

Targets (7396):
A2M, A2ML1, AAAS, AACS, AAK1, AAMDC, AAMP, AARD, AARS1, AASDHPPT, AATF, ABCA12, ABCA13, ABCA4, ABCA5, ABCA7, ABCA8, ABCB1, ABCB11, ABCB5, ABCB7, ABCB9, ABCC12, ABCC2, ABCC3,
ABCC4, ABCC6, ABCC8, ABCC9, ABCD2, ABCG4, ABHD12B, ABHD16A, ABHD16B, ABHD17A, ABHD4, ABHD5, ABI1, ABI2, ABI3BP, ABL2, ABR, ABRA, ABTB1, ABTB3, ACAA2, ACACA, ACACB, ACAD10, ACAD11,
ACAD9, ACADL, ACADM, ACAP2, ACAP3, ACAT1, ACBD3, ACBD7, ACCS, ACE, ACER1, ACHE, ACIN1, ACKR1, ACKR2, ACKR5, ACMSD, ACO1, ACOT12, ACOT7, ACOX2, ACOX3, ACOXL, ACP3, ACP4,
ACP5, ACP6, ACP7, ACSBG1, ACSBG2, ACSF2, ACSF3, ACSL1, ACSL3, ACSL5, ACSM1, ACSM3, ACSM4, ACSM5, ACSM6, ACSS2, ACTG2, ACTL6A, ACTL7A, ACTL8, ACTL9, ACTN1, ACTN3, ACTR10, ACTR3,
ACTR8, ACVR1B, ACVR1C, ACVRL1, ADA2, ADAD1, ADAD2, ADAM10, ADAM18, ADAM2, ADAM22, ADAM29, ADAM30, ADAM32, ADAM33, ADAM9, ADAMTS1, ADAMTS10, ADAMTS18, ADAMTS6, ADAMTS7, ADAMTS9, ADAMTSL1, ADAMTSL3, ADAMTSL4,
ADAP1, ADAR, ADARB1, ADCK2, ADCY3, ADCY4, ADCY5, ADCY6, ADCY7, ADCY8, ADCYAP1R1, ADD1, ADD2, ADD3, ADGB, ADGRA2, ADGRA3, ADGRB3, ADGRD1, ADGRE5, ADGRF1, ADGRF2P, ADGRF5, ADGRG1, ADGRG4,
ADGRL1, ADGRL2, ADGRL3, ADGRL4, ADGRV1, ADH5, ADH6, ADH7, ADHFE1, ADIRF, ADM, ADPGK, ADPRM, ADTRP, AEBP1, AEBP2, AEN, AFAP1, AFAP1L2, AFDN, AFF1, AFG1L, AFG3L2, AFM, AFMID,
AFP, AFTPH, AGA, AGAP1, AGAP2, AGAP3, AGBL1, AGER, AGFG1, AGFG2, AGGF1, AGK, AGL, AGMO, AGO2, AGO4, AGPAT3, AGPAT4, AGPAT5, AGPS, AGTR1, AGXT, AHCY, AHCYL1, AHCYL2,
AHI1, AHNAK, AHRR, AHSA1, AICDA, AIF1, AIM2, AIPL1, AIRE, AJAP1, AK2, AK4, AK5, AK8, AK9, AKAIN1, AKAP12, AKAP13, AKAP14, AKAP19, AKAP6, AKAP7, AKAP8L, AKAP9, AKNA,
AKNAD1, AKR1C3, AKR1C4, AKR7A2, AKT1, AKT1S1, AKT2, AKT3, AKTIP, ALAS1, ALB, ALDH1A1, ALDH1A3, ALDH1L1, ALDH1L2, ALDH3A1, ALDH3A2, ALDH3B2, ALDH7A1, ALDH9A1, ALDOB, ALG1, ALG11, ALG12, ALG13,
ALG1L2, ALG3, ALG8, ALG9, ALK, ALKAL2, ALKBH2, ALKBH8, ALLC, ALMS1, ALOX12, ALOX12B, ALOX15, ALOX15B, ALPK1, ALPK2, AMBN, AMBP, AMBRA1, AMD1, AMDHD1, AMDHD2, AMER2, AMFR, AMOTL1,
AMPD1, AMPD2, AMPD3, AMPH, AMT, AMY2B, ANAPC10, ANAPC15, ANAPC4, ANAPC5, ANAPC7, ANG, ANGEL2, ANGPTL3, ANK1, ANK2, ANK3, ANKDD1A, ANKEF1, ANKFN1, ANKFY1, ANKHD1, ANKIB1, ANKMY1, ANKRA2,
ANKRD10, ANKRD11, ANKRD13A, ANKRD13B, ANKRD13C, ANKRD13D, ANKRD16, ANKRD22, ANKRD24, ANKRD26, ANKRD27, ANKRD28, ANKRD30BL, ANKRD33, ANKRD34B, ANKRD42, ANKRD44, ANKRD45, ANKRD46, ANKRD49, ANKRD52, ANKRD55, ANKRD6, ANKRD62, ANKRD65,
ANKRD7, ANKS1B, ANKZF1, ANLN, ANO1, ANO10, ANO2, ANO3, ANO6, ANO7, ANO8, ANP32A, ANPEP, ANTXR2, ANXA10, ANXA11, ANXA13, ANXA2, ANXA2R, ANXA5, ANXA9, AOAH, AOC3, AOPEP, AP1G1,
AP1M1, AP1M2, AP1S3, AP2A1, AP2B1, AP2M1, AP3B2, AP3D1, AP3S1, AP4B1, AP4S1, APAF1, APBA1, APBA2, APBA3, APBB2, APCDD1L, APCS, APEH, APH1B, API5, APLF, APLP1, APOC3, APOC4,
APOH, APOL1, APOL2, APOL4, APOLD1, APP, APPL2, AQP11, AQP6, AR, ARAP1, ARAP2, ARAP3, ARB2A, AREG, AREL1, ARF1, ARF3, ARFGAP2, ARFGEF1, ARFIP1, ARFIP2, ARG1, ARHGAP1, ARHGAP11B,
ARHGAP12, ARHGAP15, ARHGAP17, ARHGAP18, ARHGAP19, ARHGAP20, ARHGAP22, ARHGAP24, ARHGAP25, ARHGAP26, ARHGAP28, ARHGAP29, ARHGAP30, ARHGAP32, ARHGAP35, ARHGAP4, ARHGAP42, ARHGAP45, ARHGAP6, ARHGAP8, ARHGDIB, ARHGEF1, ARHGEF10, ARHGEF11, ARHGEF12,
ARHGEF15, ARHGEF17, ARHGEF2, ARHGEF3, ARHGEF33, ARHGEF38, ARHGEF4, ARHGEF40, ARHGEF7, ARID1A, ARID1B, ARID2, ARID3A, ARID4B, ARIH1, ARIH2, ARL13B, ARL2, ARL4C, ARL5C, ARL6, ARL6IP6, ARL8A, ARL8B, ARMC10,
ARMC12, ARMC3, ARMC6, ARMC8, ARMCX2, ARMCX6, ARMH2, ARMH3, ARMH4, ARNT, ARNT2, ARPC1A, ARPC1B, ARPC5L, ARPP21, ARRB1, ARRDC3, ARSA, ARSG, ARSJ, ARSL, ART3, ASAH1, ASAP1, ASAP3,
ASB17, ASB2, ASB3, ASB7, ASB9, ASCC2, ASCC3, ASCL4, ASCL5, ASGR1, ASGR2, ASH1L, ASIC2, ASIP, ASMT, ASMTL, ASNS, ASPH, ASPM, ASPRV1, ASPSCR1, ASS1, ASTE1, ASTN2, ASXL1,
ASZ1, ATAD2, ATAD2B, ATAD3B, ATCAY, ATF4, ATF5, ATF6, ATF6B, ATF7IP, ATF7IP2, ATG12, ATG13, ATG14, ATG2A, ATG4A, ATG4B, ATG4C, ATG5, ATG7, ATG9A, ATG9B, ATIC, ATL1, ATL2,
ATM, ATOH1, ATOSA, ATOX1, ATP10B, ATP11A, ATP11B, ATP13A1, ATP13A2, ATP13A3, ATP13A4, ATP13A5, ATP1A1, ATP1A2, ATP1A3, ATP1B1, ATP1B3, ATP2A1, ATP2A2, ATP2A3, ATP2B2, ATP2B4, ATP2C1, ATP2C2, ATP4B,
ATP5F1A, ATP5F1B, ATP5F1C, ATP5F1EP2, ATP5MG, ATP5MGL, ATP5MJ, ATP5PD, ATP5PO, ATP6V0A1, ATP6V0A2, ATP6V1B1, ATP6V1B2, ATP6V1G2, ATP6V1H, ATP7B, ATP8A1, ATP8A2, ATP8B4, ATP9B, ATPAF1, ATPAF2, ATRX, ATXN10, ATXN1L,
ATXN2, ATXN2L, ATXN7, ATXN7L2, ATXN7L3, AUH, AURKB, AURKC, AUTS2, AVEN, AVIL, AVL9, AVPR1A, AVPR2, AXDND1, AZGP1, AZI2, AZIN1, B3GALNT2, B3GALT5, B3GAT1, B3GAT2, B3GLCT, B3GNT5, B4GALT3,
B4GALT4, B4GALT6, B9D1, BAALC, BACE2, BACH1, BAG1, BAG6, BAHCC1, BAIAP2L2, BANF2, BANK1, BANP, BAP1, BARX2, BASP1, BATF2, BAZ1A, BAZ1B, BAZ2A, BAZ2B, BBOF1, BBS1, BBS2, BBS4,
BBS9, BBX, BCAM, BCAN, BCAP29, BCAR3, BCAS1, BCAS3, BCAT1, BCKDHA, BCKDK, BCL10, BCL11A, BCL2, BCL2L10, BCL2L11, BCL2L14, BCL2L15, BCL2L2, BCLAF3, BCO2, BCOR, BCR, BCS1L, BDH1,
BDNF, BDP1, BEAN1, BECN1, BEGAIN, BEND2, BEND3, BEND6, BEND7, BEST1, BEST3, BET1, BEX5, BFAR, BFSP2, BHLHE41, BICD1, BICDL1, BICRA, BICRAL, BIN2, BIRC3, BIRC6, BIVM-ERCC5, BLM,
BLMH, BLNK, BLOC1S2, BLOC1S5, BLOC1S5-TXNDC5, BLOC1S6, BLTP1, BMAL1, BMAL2, BMF, BMI1, BMP1, BMP2K, BMP4, BMPR1B, BMX, BNC2, BNIP1, BNIP2, BNIP3L, BOC, BOD1L1, BOLA1, BOLA3, BOLL,
BPHL, BPI, BPIFA1, BPIFB2, BPIFB3, BPIFB4, BRAT1, BRCA2, BRD1, BRD2, BRD3, BRD7, BRD8, BRD9, BRDT, BRF1, BRINP2, BRINP3, BRME1, BRWD1, BSDC1, BTBD1, BTBD10, BTBD16, BTBD2,
BTBD3, BTBD8, BTD, BTF3, BTG1, BTG3, BTG4, BTN2A1, BTN3A1, BTN3A3, BTNL8, BTNL9, BUB1, BUD23, C10orf53, C10orf55, C11orf42, C11orf65, C11orf68, C11orf71, C11orf98, C12orf42, C12orf56, C12orf57, C12orf60,
C14orf39, C14orf93, C16orf78, C16orf89, C16orf95, C17orf67, C18orf32, C18orf54, C19orf25, C19orf38, C19orf47, C19orf53, C19orf81, C19orf84, C1GALT1, C1GALT1C1L, C1orf105, C1orf122, C1orf141, C1orf159, C1orf53, C1orf74, C1orf87, C1QB, C1QTNF2,
C1QTNF3, C1QTNF4, C1QTNF5, C1QTNF7, C1R, C1RL, C1S, C2, C20orf144, C20orf204, C21orf58, C21orf91, C22orf23, C2CD2, C2CD3, C2CD4B, C2CD5, C2orf69, C2orf72, C2orf78, C2orf80, C3, C3orf85, C3orf86P, C4orf50,
C5, C5orf47, C5orf52, C5orf63, C6, C6orf163, C6orf52, C6orf58, C7, C7orf25, C7orf33, C8G, C8orf34, C8orf76, C9, C9orf57, CA10, CA3, CA5A, CAAP1, CAB39, CAB39L, CABCOCO1, CABIN1, CABLES1,
CABP1, CABP4, CABP5, CABS1, CACHD1, CACNA1A, CACNA1B, CACNA1C, CACNA1D, CACNA1E, CACNA1F, CACNA1H, CACNA1I, CACNA1S, CACNB1, CACNB2, CACNB3, CACNB4, CACNG2, CACNG5, CACNG6, CACNG7, CACNG8, CACTIN, CACUL1,
CAD, CADM1, CADM3, CADM4, CADPS, CALB2, CALCA, CALCB, CALCOCO1, CALCOCO2, CALCR, CALCRL, CALD1, CALM1, CALM2, CALM3, CALML4, CALN1, CALY, CAMK1, CAMK2B, CAMK2D, CAMK2G, CAMK4, CAMKMT,
CAMKV, CAMSAP1, CAMSAP3, CAMTA1, CANT1, CANX, CAP1, CAPG, CAPN1, CAPN13, CAPN2, CAPN9, CAPRIN1, CAPRIN2, CAPS2, CAPZA1, CAPZB, CARD10, CARD11, CARD14, CARD8, CARM1, CARS2, CARTPT, CASC3,
CASKIN1, CASKIN2, CASP1, CASP10, CASP2, CASP8, CASR, CAST, CASZ1, CATSPER1, CATSPER2, CATSPERB, CATSPERD, CATSPERE, CATSPERG, CATSPERQ, CAVIN4, CBFA2T3, CBLB, CBLIF, CBLL1, CBLN2, CBLN3, CBLN4, CBR4,
CBX3, CBX5, CC2D2A, CC2D2B, CCAR1, CCAR2, CCDC102A, CCDC102B, CCDC112, CCDC116, CCDC12, CCDC136, CCDC137, CCDC138, CCDC14, CCDC140, CCDC142, CCDC15, CCDC150, CCDC154, CCDC157, CCDC170, CCDC171, CCDC172, CCDC179,
CCDC18, CCDC180, CCDC181, CCDC186, CCDC187, CCDC197, CCDC198, CCDC25, CCDC30, CCDC34, CCDC38, CCDC39, CCDC47, CCDC50, CCDC57, CCDC59, CCDC60, CCDC61, CCDC68, CCDC77, CCDC80, CCDC81, CCDC82, CCDC83, CCDC88A,
CCDC88B, CCDC91, CCDC92, CCDC93, CCDC9B, CCER1, CCKAR, CCKBR, CCL11, CCL13, CCL15, CCL16, CCL20, CCL21, CCL23, CCL28, CCL3, CCM2, CCM2L, CCN6, CCNB1, CCNB3, CCNC, CCNDBP1, CCNE1,
CCNE2, CCNH, CCNI, CCNK, CCNT1, CCNT2, CCNY, CCP110, CCR1, CCR10, CCR3, CCR5, CCR6, CCR7, CCS, CCSER1, CCT2, CCT7, CD101, CD109, CD160, CD163, CD163L1, CD180, CD1E,
CD200, CD226, CD247, CD2AP, CD2BP2, CD300A, CD300E, CD300LF, CD33, CD34, CD3G, CD40, CD44, CD46, CD48, CD5, CD58, CD6, CD63, CD70, CD72, CD81, CD99, CDA, CDAN1,
CDC14A, CDC14B, CDC25B, CDC27, CDC37, CDC37L1, CDC40, CDC42BPA, CDC42BPB, CDC42EP1, CDC42SE2, CDC50A, CDC5L, CDC7, CDCA5, CDCA7L, CDH10, CDH11, CDH18, CDH20, CDH26, CDH3, CDH5, CDH7, CDH8,
CDH9, CDK10, CDK11A, CDK15, CDK5RAP2, CDK7, CDK8, CDK9, CDKAL1, CDKL1, CDKL2, CDKL3, CDKN1A, CDKN2A, CDKN2B, CDKN2C, CDNF, CDS1, CDT1, CDX1, CDX2, CDYL, CDYL2, CEACAM1, CEACAM19,
CEACAM21, CEACAM3, CEACAM6, CEBPG, CEBPZ, CEBPZOS, CELA3B, CELF1, CELF2, CELF3, CELF4, CELF5, CELSR3, CEMIP2, CENATAC, CENPA, CENPC, CENPE, CENPF, CENPK, CENPL, CENPT, CENPU, CENPW, CEP112,
CEP126, CEP128, CEP164, CEP192, CEP350, CEP41, CEP44, CEP57, CEP63, CEP76, CEP83, CEP95, CEPT1, CER1, CERK, CERKL, CERS1, CERS2, CERS4, CERS5, CES1, CETN1, CFAP100, CFAP157, CFAP20,
CFAP20DC, CFAP221, CFAP251, CFAP299, CFAP300, CFAP36, CFAP418, CFAP44, CFAP45, CFAP46, CFAP54, CFAP61, CFAP69, CFAP70, CFAP97D1, CFD, CFH, CFHR1, CFHR2, CFHR4, CFLAR, CFTR, CGA, CGB2, CGREF1,
CHAC1, CHAD, CHAF1A, CHCHD4, CHCHD6, CHCHD7, CHCT1, CHD1, CHD2, CHD3, CHD4, CHD5, CHD6, CHD7, CHD9, CHDH, CHFR, CHI3L2, CHIA, CHMP1A, CHMP3, CHMP4A, CHN1, CHN2, CHODL,
CHORDC1, CHPF2, CHPT1, CHRDL1, CHRNA1, CHRNA2, CHRNA3, CHRNA4, CHRNA5, CHRNA6, CHRNA7, CHRNA9, CHRNB2, CHRNG, CHST12, CHST15, CHST4, CHST5, CHTF18, CHTF8, CIAO2A, CIB1, CIBAR1, CIC, CIMAP3,
CIMIP2C, CIMIP6, CINP, CIP2A, CIRBP, CIROZ, CIRSR, CIT, CITED4, CIZ1, CKAP2L, CKAP5, CKLF-CMTM1, CLASP1, CLASP2, CLASRP, CLBA1, CLC, CLCA1, CLCA2, CLCA4, CLCC1, CLCN3, CLCN6, CLCN7,
CLDN10, CLDN11, CLDN19, CLDN2, CLDN23, CLDN25, CLDN8, CLDN9, CLDND1, CLEC14A, CLEC16A, CLEC18B, CLEC1A, CLEC20A, CLEC2A, CLEC2D, CLEC3B, CLEC4C, CLEC4D, CLEC4E, CLEC4G, CLEC5A, CLEC9A, CLGN, CLHC1,
CLIC5, CLINT1, CLIP1, CLIP2, CLIP3, CLIP4, CLK1, CLN3, CLN5, CLN8, CLNK, CLNS1A, CLOCK, CLPS, CLPTM1, CLPTM1L, CLPX, CLRN1, CLSPN, CLSTN3, CLTC, CLU, CLUH, CLUL1, CLVS1,
CLVS2, CLYBL, CMAS, CMBL, CMC2, CMIP, CMSS1, CMTM2, CMTM4, CMTM5, CMTM8, CNBD2, CNDP2, CNGA1, CNGA3, CNGB1, CNGB3, CNIH3, CNIH4, CNKSR1, CNMD, CNN1, CNN3, CNNM3, CNOT1,
CNOT10, CNOT2, CNOT3, CNOT7, CNRIP1, CNTN1, CNTN2, CNTN3, CNTN4, CNTN5, CNTNAP1, CNTNAP2, CNTNAP3B, CNTNAP4, CNTNAP5, CNTRL, CNTROB, COA7, COBLL1, COG2, COG3, COG5, COG6, COG7, COG8,
COL11A1, COL12A1, COL14A1, COL15A1, COL16A1, COL17A1, COL18A1, COL19A1, COL1A1, COL1A2, COL20A1, COL21A1, COL22A1, COL23A1, COL24A1, COL27A1, COL28A1, COL3A1, COL4A1, COL4A3, COL4A4, COL5A1, COL5A2, COL5A3, COL6A1,
COL6A2, COL6A3, COL6A5, COL7A1, COL8A1, COLEC10, COLGALT1, COLGALT2, COMMD1, COMMD3, COMMD5, COMMD7, COMMD9, COMT, COPA, COPG1, COPS2, COPS5, COPS7B, COPS9, COQ10A, COQ6, COQ7, CORIN, CORO1A,
CORO1C, CORO7, COTL1, COX15, COX17, COX6B1, COX6C, COX7C, COXFA4, CP, CPA1, CPA3, CPA6, CPAMD8, CPAP, CPB1, CPB2, CPD, CPE, CPED1, CPLANE1, CPLX2, CPM, CPN1, CPNE1,
CPNE2, CPNE3, CPNE4, CPNE7, CPNE8, CPS1, CPSF7, CPT1A, CPT1B, CPT2, CPVL, CPXCR1, CPXM2, CPZ, CR2, CRABP2, CRACD, CRACDL, CRADD, CRAMP1, CRAT, CRB1, CREB1, CREB5, CREBBP,
CREBRF, CREBZF, CRHR1, CRHR2, CRIPAK, CRIPT, CRIPTO, CRISP2, CRK, CRLF1, CRLF3, CRLS1, CRNKL1, CROCC, CROCC2, CROT, CRTAC1, CRTAM, CRTC1, CRTC2, CRY1, CRY2, CRYAB, CRYBB2, CRYGD,
CRYM, CRYZ, CRYZL1, CS, CSAD, CSDE1, CSF1, CSF1R, CSF2RA, CSF2RB, CSF3R, CSGALNACT1, CSKMT, CSMD1, CSMD2, CSMD3, CSNK1A1, CSNK1D, CSNK1E, CSNK1G1, CSPG4, CSPP1, CSRNP2, CST7, CST9L,
CSTA, CSTF3, CT83, CTAGE1, CTBP1, CTBP2, CTDP1, CTDSP2, CTDSPL2, CTH, CTHRC1, CTIF, CTLA4, CTNNA1, CTNNA2, CTNND1, CTPS1, CTRB2, CTSB, CTSH, CTSK, CTTN, CTTNBP2, CTTNBP2NL, CUEDC1,
CUL3, CUL4A, CUL9, CUX1, CWC27, CWF19L1, CWF19L2, CX3CR1, CXCL14, CXCL2, CXCL5, CXCR4, CXorf38, CXorf66, CXXC1, CXXC5, CYB561, CYB5A, CYB5B, CYB5R1, CYB5R2, CYB5R5, CYFIP1, CYGB, CYLD,
CYP19A1, CYP1B1, CYP20A1, CYP2A7, CYP2C19, CYP2C8, CYP2C9, CYP2E1, CYP2F1, CYP2U1, CYP39A1, CYP4A22, CYP4B1, CYP4F11, CYP4F12, CYP4F3, CYP4F8, CYP4V2, CYP4X1, CYP51A1, CYSLTR2, CYSTM1, CYTH1, CYTH2, CYTIP,
D2HGDH, DAAM1, DAB1, DAB2, DAB2IP, DACT1, DACT2, DAO, DAOA, DAP3, DAPK2, DARS1, DARS2, DAZAP1, DBF4, DBN1, DBNDD1, DBR1, DBX2, DCAF12L1, DCAF13, DCAF16, DCAF17, DCAF4, DCAF7,
DCAF8, DCAKD, DCBLD1, DCBLD2, DCC, DCDC2C, DCHS2, DCK, DCLK3, DCN, DCP1B, DCP2, DCST1, DCST2, DCSTAMP, DCT, DCTN1, DCUN1D1, DCUN1D3, DDA1, DDB1, DDC, DDHD1, DDHD2, DDI2,
DDIAS, DDIT3, DDIT4, DDR1, DDX10, DDX11, DDX17, DDX18, DDX25, DDX39B, DDX4, DDX41, DDX42, DDX43, DDX46, DDX49, DDX5, DDX52, DDX53, DDX60L, DEAF1, DECR1, DECR2, DEDD, DEF6,
DEF8, DEFB110, DEFB133, DEFB136, DEMA1, DENND1A, DENND1B, DENND1C, DENND2B, DENND2D, DENND3, DENND4B, DENND4C, DENND5A, DENND6A, DEPDC1, DEPDC4, DERA, DERL1, DERL2, DERPC, DEUP1, DGAT1, DGAT2, DGCR2,
DGCR8, DGKA, DGKB, DGKE, DGKG, DGKH, DGKI, DGKZ, DGLUCY, DGUOK, DHCR24, DHCR7, DHFR, DHFR2, DHPS, DHRS12, DHRS4L2, DHRS9, DHTKD1, DHX15, DHX29, DHX30, DHX32, DHX35, DHX36,
DHX37, DHX38, DHX40, DHX57, DHX58, DHX9, DIABLO, DIAPH3, DICER1, DIO1, DIO2, DIP2A, DIPK1A, DIPK2A, DIS3L2, DISC1, DISP2, DKC1, DKFZp434P228, DLAT, DLD, DLEU1, DLEU7, DLG1, DLG2,
DLG4, DLG5, DLGAP1, DLGAP2, DLGAP5, DLL4, DMAC2L, DMAP1, DMBT1, DMD, DMGDH, DMKN, DMRT1, DMRT2, DMRT3, DMRTA1, DMRTC2, DMTF1, DMWD, DMXL1, DMXL2, DNA2, DNAAF19, DNAAF9, DNAH1,
DNAH10, DNAH12, DNAH14, DNAH3, DNAH5, DNAH9, DNAI1, DNAI3, DNAI4, DNAI7, DNAJA1, DNAJA3, DNAJA4, DNAJB14, DNAJB6, DNAJC10, DNAJC11, DNAJC13, DNAJC16, DNAJC21, DNAJC24, DNAJC5G, DNAJC7, DNASE1, DNASE2,
DND1, DNER, DNHD1, DNM1, DNM1L, DNM2, DNMBP, DNMT1, DNMT3A, DNTT, DNTTIP1, DNTTIP2, DOCK1, DOCK10, DOCK11, DOCK2, DOCK4, DOCK7, DOCK8, DOCK9, DOK3, DOK4, DOK6, DONSON, DOT1L,
DPAGT1, DPEP1, DPF2, DPF3, DPH1, DPH5, DPM1, DPP10, DPP3, DPP4, DPP6, DPP8, DPPA2, DPPA4, DPPA5, DPY19L1, DPYS, DPYSL2, DQX1, DRAM1, DRAM2, DRAP1, DRAXIN, DRC11, DRC3,
DRC4, DRC5, DRC7, DRC9, DRG2, DRICH1, DROSHA, DSCAM, DSCC1, DSE, DST, DTD1, DTHD1, DTNA, DTNB, DTNBP1, DTWD2, DTX1, DTX4, DUOX1, DUSP12, DUSP13B, DUSP15, DUSP18, DUSP22,
DUSP28, DUSP4, DUSP8, DVL3, DYM, DYNC1H1, DYNC1I1, DYNC1I2, DYNC1LI1, DYNC2H1, DYNC2I1, DYNLL1, DYNLT2B, DYNLT5, DYRK2, DYRK4, DZIP1, DZIP3, E2F4, E2F5, EAF2, EBF1, EBNA1BP2, ECE1, ECHDC1,
ECHDC2, ECSCR, ECT2, ECT2L, EDC3, EDC4, EDDM13, EDEM3, EDIL3, EDRF1, EED, EEF1A1, EEF1AKMT1, EEF1E1, EEF1E1-BLOC1S5, EEF2, EEF2K, EEFSEC, EFCAB11, EFCAB12, EFCAB13, EFCAB3, EFCAB7, EFHC1, EFR3A,
EFR3B, EFS, EFTUD2, EGF, EGFL6, EGFL7, EGFL8, EGFLAM, EHBP1, EHD1, EHMT1, EHMT2, EID3, EIF2A, EIF2AK2, EIF2AK3, EIF2AK4, EIF2B2, EIF2B5, EIF2D, EIF2S3B, EIF3B, EIF3D, EIF3H, EIF3M,
EIF4A2, EIF4A3, EIF4B, EIF4E2, EIF4E3, EIF4ENIF1, EIF4G2, EIF4G3, EIF4H, EIF5AL1, EIF5B, EIF6, EIPR1, ELAC2, ELAPOR1, ELAPOR2, ELAVL2, ELAVL4, ELFN1, ELK3, ELK4, ELL, ELMO1, ELMO2, ELMOD2,
ELN, ELOA, ELP1, ELP3, EME1, EME2, EMID1, EMILIN1, EML1, EML2, EML4, EML5, EML6, EMP2, EMSY, EMX2, ENDOV, ENG, ENGASE, ENO1, ENO2, ENOPH1, ENOSF1, ENPEP, ENPP2,
ENPP3, ENPP7, ENTPD1, ENTPD2, ENTPD7, ENTPD8, ENTR1, ENTREP1, ENY2, EOGT, EOLA2, EOMES, EP300, EP400, EPAS1, EPB41, EPB41L1, EPB41L2, EPB41L3, EPB41L4A, EPB41L5, EPCIP, EPHA10, EPHA4, EPHA5,
EPHA7, EPHB3, EPHB6, EPHX2, EPN1, EPN2, EPRS1, EPS15, EPS15L1, EPS8, EPS8L1, EPS8L2, EPSTI1, EPX, EQTN, ERAL1, ERBB2, ERBB3, ERBIN, ERC1, ERC2, ERCC1, ERCC2, ERCC4, ERCC6,
ERCC6L2, ERCC8, EREG, ERFE, ERG, ERGIC2, ERH, ERI2, ERI3, ERICH3, ERICH6B, ERLIN1, ERLIN2, ERMAP, ERN1, ERN2, ERO1A, ERP27, ERVFRD-1, ERVK3-1, ERVV-2, ESAM, ESCO2, ESF1, ESM1,
ESPNL, ESR1, ESR2, ESRP1, ESRRA, ESRRB, ESRRG, ESX1, ESYT2, ESYT3, ETFA, ETFBKMT, ETNK1, ETNPPL, ETV5, EVA1A, EVC2, EVL, EXOC3, EXOC3L1, EXOC4, EXOC6B, EXOG, EXOSC10, EXOSC6,
EXOSC9, EXT2, EXTL3, EYA1, EYA2, EYA3, EZH1, F10, F11, F13A1, F13B, F5, FAABTP, FAAH, FAAP100, FABP4, FABP6, FABP7, FADD, FADS1, FADS2, FADS3, FAF1, FAF2, FAHD2A,
FAIM, FAIM2, FAM107A, FAM107B, FAM110B, FAM111A, FAM114A1, FAM114A2, FAM120A, FAM120A2P, FAM120B, FAM133A, FAM133B, FAM135A, FAM135B, FAM13A, FAM13B, FAM13C, FAM149B1, FAM151B, FAM161A, FAM171A1, FAM171A2, FAM171B, FAM174B,
FAM177A1, FAM177B, FAM178B, FAM182B, FAM185A, FAM186A, FAM187A, FAM193B, FAM194C, FAM199X, FAM204A, FAM20C, FAM217A, FAM218A, FAM227A, FAM227B, FAM228A, FAM234A, FAM237A, FAM237B, FAM241B, FAM24A, FAM3B, FAM3C, FAM47E,
FAM53A, FAM76B, FAM89A, FAM89B, FAM8A1, FAM9B, FAM9C, FAN1, FANCA, FANCB, FANCC, FANCD2OS, FANCF, FANCG, FANCL, FANCM, FANK1, FAP, FAR2, FARP1, FARP2, FARSA, FASN, FASTKD1, FASTKD2,
FASTKD3, FASTKD4, FAT1, FAT2, FAT3, FBF1, FBH1, FBL, FBLN1, FBLN2, FBLN5, FBN1, FBN3, FBRSL1, FBXL13, FBXL18, FBXL19, FBXO15, FBXO16, FBXO22, FBXO25, FBXO27, FBXO3, FBXO31, FBXO33,
FBXO34, FBXO38, FBXO43, FBXO44, FBXO45, FBXO48, FBXO7, FBXO8, FBXO9, FBXW11, FBXW12, FBXW5, FCER1G, FCGR2A, FCHO1, FCHO2, FCHSD1, FCHSD2, FCRL1, FCRL3, FCRL4, FCRL5, FCRL6, FCRLA, FDX1,
FECH, FEN1, FER1L5, FERMT2, FERMT3, FERRY3, FETUB, FEZ1, FEZ2, FFAR1, FFAR2, FFAR4, FGD3, FGD4, FGD6, FGF12, FGF14, FGF20, FGF7, FGFBP3, FGFR1, FGFR1OP2, FGFR2, FGFR3, FGG,
FGGY, FH, FHAD1, FHIP1B, FHIP2A, FHIT, FHL1, FHOD1, FHOD3, FICD, FIG4, FILIP1L, FIP1L1, FIRRM, FIS1, FKBP1C, FKBP3, FKBP9, FKSG49, FKSG59, FLACC1, FLAD1, FLCN, FLII, FLNA,
FLOT2, FLRT1, FLRT2, FLRT3, FLT3LG, FLT4, FLYWCH1, FMN1, FMN2, FMNL2, FMNL3, FMO1, FMO5, FMR1, FN1, FNBP1L, FNDC1, FNDC3A, FNDC3B, FOCAD, FOLH1, FOXA2, FOXD1, FOXD3, FOXH1,
FOXK2, FOXL3, FOXN1, FOXN3, FOXN4, FOXO3, FOXO4, FOXP1, FOXP2, FOXQ1, FOXS1, FPGS, FRA10AC1, FRAS1, FREM1, FREM2, FREM3, FRMD1, FRMD3, FRMD4A, FRMD4B, FRMD5, FRMD6, FRMPD1, FRMPD2,
FRMPD4, FRS3, FRYL, FRZB, FSAF1, FSCN2, FSCN3, FSD1, FSHB, FSHR, FSIP2, FST, FSTL1, FSTL5, FTCD, FTCDNL1, FTMT, FTO, FUBP1, FURIN, FUS, FUT8, FUT9, FXR1, FXYD2,
FXYD4, FXYD6, FYB1, FYB2, FYN, FYRD1, FYTTD1, FZD10, G2E3, G3BP1, G3BP2, G6PC1, GAB2, GAB4, GABARAPL2, GABBR2, GABPB2, GABRA1, GABRA2, GABRA3, GABRA5, GABRA6, GABRB2, GABRB3, GABRD,
GABRG3, GABRP, GAD2, GADD45A, GADD45B, GAK, GAL, GAL3ST1, GALK1, GALK2, GALNT11, GALNT12, GALNT13, GALNT14, GALNT15, GALNT17, GALNT2, GALNT3, GALNT4, GALNT5, GALNT7, GALNT8, GALNT9, GALNTL6, GALR1,
GALR2, GAMT, GANAB, GANC, GAP43, GAPT, GAPVD1, GAREM1, GARIN1B, GARIN2, GARIN4, GARNL3, GARS1, GART, GAS2, GAS2L3, GAS6, GAS7, GASK1B, GATAD1, GATAD2A, GATAD2B, GATB, GATD1, GBA1,
GBE1, GBP1, GBP2, GBP4, GBP5, GBX1, GC, GCA, GCFC2, GCKR, GCLC, GCM1, GCNT2, GCNT3, GCSAM, GDA, GDAP1, GDAP1L1, GDE1, GDF1, GDF11, GDF15, GDI2, GDNF, GDPD4,
GDPD5, GEMIN5, GEMIN6, GET1, GET4, GFAP, GFI1B, GFM1, GFM2, GFOD1, GFUS, GFY, GGA1, GGA2, GGA3, GGCT, GGCX, GGH, GGNBP2, GGT1, GGT6, GHR, GHRH, GHRHR, GHRL
